Organism: Danio rerio
Source: Alliance of Genome Resources disease annotations
Evidence codes: IC inferred by curator; IEA electronic annotation; TAS traceable author statement

Associated genes (74):
- mad1l1 (mitotic arrest deficient 1 like 1): implicated via orthology, IEA based on Mad1 (Dme)
- wdfy3 (WD repeat and FYVE domain containing 3): implicated via orthology, IEA based on WDFY3 (Hsa)
- kif20ba (kinesin family member 20Ba): implicated via orthology, IEA based on Kif20b (Mmu)
- asns (asparagine synthetase): implicated via orthology, IEA based on ASNS (Hsa)
- prune1 (prune exopolyphosphatase 1): implicated via orthology, IEA based on PRUNE1 (Hsa)
- smpd4 (sphingomyelin phosphodiesterase 4): implicated via orthology, IEA based on SMPD4 (Hsa)
- slc25a19 (solute carrier family 25 member 19): implicated via orthology, IEA based on SLC25A19 (Hsa)
- tuba1a (tubulin, alpha 1a): implicated via orthology, IEA based on TUBA1A (Hsa)
- copb1 (coat protein complex I subunit beta 1): implicated via orthology, IEA based on COPB1 (Hsa)
- cita (citron rho-interacting serine/threonine kinase a): implicated via orthology, IEA based on Cit (Rno)
- dync1i2a (dynein, cytoplasmic 1, intermediate chain 2a): implicated via orthology, IEA based on DYNC1I2 (Hsa)
- mcph1 (microcephalin 1): implicated via orthology, IEA based on MCPH1 (Dme), MCPH1 (Hsa), Mcph1 (Mmu)
- xrcc4 (X-ray repair complementing 4): implicated via orthology, IEA based on XRCC4 (Hsa)
- kif20bb (kinesin family member 20Bb): implicated via orthology, IEA based on Kif20b (Mmu)
- exoc7 (exocyst complex component 7): implicated, TAS (mh111) PMID:32103185
- wdr62 (WD repeat domain 62): implicated, TAS PMID:24153002
- tti1 (TELO2 interacting protein 1): implicated via orthology, IEA based on TTI1 (Hsa)
- trmt10a (tRNA methyltransferase 10A): implicated via orthology, IEA based on TRM10 (Sce), TRMT10A (Hsa)
- atp1a2a (ATPase Na+/K+ transporting subunit alpha 2a): implicated via orthology, IEA based on ATP1A2 (Hsa)
- eif5a (eukaryotic translation initiation factor 5A): implicated via orthology, IEA based on EIF5A (Hsa)
- plaa (phospholipase A2-activating protein): implicated via orthology, IEA based on PLAA (Hsa)
- ccdc32 (coiled-coil domain containing 32): implicated via orthology, IEA based on CCDC32 (Hsa)
- copb2 (coat protein complex I subunit beta 2): implicated via orthology, IEA based on Copb2 (Mmu)
- nsd1a (nuclear receptor binding SET domain protein 1a): implicated via orthology, IEA based on NSD1 (Hsa)
- aspm (assembly factor for spindle microtubules): implicated, TAS PMID:24153002 | implicated via orthology, IEA based on Aspm (Mmu), asp (Dme), aspm-1 (Cel)
- aars2 (alanyl-tRNA synthetase 2, mitochondrial (putative)): implicated via orthology, IEA based on ALA1 (Sce)
- wars1 (tryptophanyl-tRNA synthetase 1): implicated via orthology, IEA based on WARS1 (Hsa)
- mad2l1 (MAD2 mitotic arrest deficient-like 1 (yeast)): implicated via orthology, IEA based on mad2 (Dme)
- pus7 (pseudouridine synthase 7): implicated via orthology, IEA based on PUS7 (Sce)
- plekhg2 (pleckstrin homology domain containing, family G (with RhoGef domain) member 2): implicated via orthology, IEA based on PLEKHG2 (Hsa)
- mfsd2aa (MFSD2 lysolipid transporter A, lysophospholipid a): implicated, IC PMID:26005868
- dohh (deoxyhypusine hydroxylase/monooxygenase): implicated via orthology, IEA based on DOHH (Hsa)
- katnb1 (katanin regulatory subunit B1): implicated via orthology, IEA based on kat80 (Dme)
- rttn (rotatin): implicated via orthology, IEA based on RTTN (Hsa)
- auts2a (activator of transcription and developmental regulator AUTS2 a): implicated, TAS PMID:23332918
- dna2 (DNA replication helicase/nuclease 2): implicated via orthology, IEA based on DNA2 (Sce)
- ppp1r15b (protein phosphatase 1, regulatory subunit 15B): implicated via orthology, IEA based on PPP1R15B (Hsa)
- odf2a (outer dense fiber of sperm tails 2a): implicated, TAS PMID:24153002
- cpap (centrosome assembly and centriole elongation protein): implicated via orthology, IEA based on Sas-4 (Dme)
- adarb1b (adenosine deaminase RNA specific B1b): implicated via orthology, IEA based on ADARB1 (Hsa)
- diaph2 (diaphanous related formin 2): implicated via orthology, IEA based on dia (Dme)
- spop (speckle type BTB/POZ protein): implicated via orthology, IEA based on SPOP (Hsa)
- msmo1 (methylsterol monooxygenase 1): implicated via orthology, IEA based on MSMO1 (Hsa)
- nsd1b (nuclear receptor binding SET domain protein 1b): implicated via orthology, IEA based on NSD1 (Hsa)
- tubb5 (tubulin, beta 5): implicated via orthology, IEA based on Tubb5 (Mmu)
- dnmt3aa (DNA methyltransferase 3 alpha a): implicated via orthology, IEA based on DNMT3A (Hsa)
- kcna4 (potassium voltage-gated channel subfamily A member 4): implicated via orthology, IEA based on KCNA4 (Hsa)
- ankle2 (ankyrin repeat and LEM domain containing 2): implicated via orthology, IEA based on Ankle2 (Dme)
- ctu2 (cytosolic thiouridylase subunit 2 homolog (S. pombe)): implicated via orthology, IEA based on CTU2 (Hsa)
- cars1 (cysteinyl-tRNA synthetase 1): implicated via orthology, IEA based on CARS1 (Hsa)
- eftud2 (elongation factor Tu GTP binding domain containing 2): implicated via orthology, IEA based on EFTUD2 (Hsa)
- chkb (choline kinase beta): implicated via orthology, IEA based on CKI1 (Sce)
- nars1 (asparaginyl-tRNA synthetase 1): implicated via orthology, IEA based on NARS1 (Hsa)
- manf (mesencephalic astrocyte-derived neurotrophic factor): implicated via orthology, IEA based on MANF (Hsa)
- fam20cb (FAM20C golgi associated secretory pathway kinase b): implicated via orthology, IEA based on FAM20C (Hsa)
- fam20ca (FAM20C golgi associated secretory pathway kinase a): implicated via orthology, IEA based on FAM20C (Hsa)
- dnmt3ab (DNA methyltransferase 3 alpha b): implicated via orthology, IEA based on DNMT3A (Hsa)
- adarb1a (adenosine deaminase RNA specific B1a): implicated via orthology, IEA based on ADARB1 (Hsa)
- dhx37 (DEAH-box helicase 37): implicated via orthology, IEA based on ECM16 (Sce)
- cdk5rap2 (CDK5 regulatory subunit associated protein 2): implicated via orthology, IEA based on CDK5RAP2 (Hsa), Cdk5rap2 (Mmu), cnn (Dme)
- stil (STIL centriolar assembly protein): implicated, TAS PMID:24153002; TAS (hi1262Tg) PMID:24153002; TAS (cz65) PMID:24153002
- ppil1 (peptidylprolyl isomerase (cyclophilin)-like 1): implicated via orthology, IEA based on Ppil1 (Mmu)
- wdr81 (WD repeat domain 81): implicated via orthology, IEA based on Wdr81 (Dme)
- dync1i2b (dynein, cytoplasmic 1, intermediate chain 2b): implicated via orthology, IEA based on DYNC1I2 (Hsa)
- psmb1 (proteasome 20S subunit beta 1): implicated via orthology, IEA based on PSMB1 (Hsa) | implicated, TAS PMID:32129449
- nde1 (nudE neurodevelopment protein 1): implicated via orthology, IEA based on NDE1 (Hsa)
- cenpt (centromere protein T): implicated via orthology, IEA based on CENPT (Hsa)
- esco2 (establishment of sister chromatid cohesion N-acetyltransferase 2): implicated via orthology, IEA based on ESCO2 (Hsa)
- stambpb (STAM binding protein b): implicated via orthology, IEA based on STAMBP (Hsa)
- igf1 (insulin like growth factor 1): implicated via orthology, IEA based on IGF1 (Hsa)
- rad50 (RAD50 homolog, double strand break repair protein): implicated via orthology, IEA based on RAD50 (Hsa)
- si:ch211-140l13.3 (si:ch211-140l13.3): implicated via orthology, IEA based on Sas-4 (Dme)
- dtymk (deoxythymidylate kinase (thymidylate kinase)): implicated via orthology, IEA based on DTYMK (Hsa)
- stambpa (STAM binding protein a): implicated via orthology, IEA based on STAMBP (Hsa)

Further genes annotated to more specific terms (109):
- zeb2a (zinc finger E-box binding homeobox 2a)
- cenpf (centromere protein F)
- tuba5 (tubulin alpha 5)
- tuba8l2 (tubulin, alpha 8 like 2)
- sass6 (SAS-6 centriolar assembly protein)
- flvcr1 (FLVCR choline and heme transporter 1)
- rab3gap1 (RAB3 GTPase activating protein subunit 1)
- tuba7l (tubulin, alpha 7 like)
- hmgb3b (high mobility group box 3b)
- ckap2l (cytoskeleton associated protein 2 like)
- caskb (calcium/calmodulin dependent serine protein kinase b)
- cdk4 (cyclin dependent kinase 4)
- caska (calcium/calmodulin dependent serine protein kinase a)
- ube3b (ubiquitin protein ligase E3B)
- tubgcp6 (tubulin gamma complex component 6)
- oclnb (occludin b)
- cep152 (centrosomal protein 152)
- slf2 (SMC5/6 complex localization factor 2)
- meis2b (Meis homeobox 2b)
- mycn (MYCN proto-oncogene, bHLH transcription factor)
- mfsd2ab (MFSD2 lysolipid transporter A, lysophospholipid b)
- kif11 (kinesin family member 11)
- cdk6 (cyclin dependent kinase 6)
- tmx2a (thioredoxin-related transmembrane protein 2a)
- znf335 (zinc finger protein 335)
- rpl10 (ribosomal protein L10)
- si:dkeyp-115e12.6 (si:dkeyp-115e12.6)
- rbbp8 (retinoblastoma binding protein 8)
- tuba1b (tubulin, alpha 1b)
- rab18a (RAB18A, member RAS oncogene family)
- wdr4 (WD repeat domain 4)
- nhej1 (nonhomologous end-joining factor 1)
- rrp7a (ribosomal RNA processing 7 homolog A)
- wls (Wnt ligand secretion mediator)
- tuba8l3 (tubulin, alpha 8 like 3)
- osgep (O-sialoglycoprotein endopeptidase)
- cox7b (cytochrome c oxidase subunit 7B)
- cenpe (centromere protein E)
- pcnt (pericentrin)
- tubgcp2 (tubulin gamma complex component 2)
- tmx2b (thioredoxin-related transmembrane protein 2b)
- vps13c (vacuolar protein sorting 13 homolog C)
- trip13 (thyroid hormone receptor interactor 13)
- plk4 (polo-like kinase 4 (Drosophila))
- nup133 (nucleoporin 133)
- tp53rk (TP53 regulating kinase)
- ncapd3 (non-SMC condensin II complex, subunit D3)
- nup37 (nucleoporin 37)
- atr (ATR checkpoint kinase)
- col4a1 (collagen, type IV, alpha 1)
- tuba2 (tubulin, alpha 2)
- ncaph (non-SMC condensin I complex, subunit H)
- nup107 (nucleoporin 107)
- tuba8l4 (tubulin, alpha 8 like 4)
- kat6a (lysine acetyltransferase 6A)
- bub1bb (BUB1 mitotic checkpoint serine/threonine kinase Bb)
- eif2s3 (eukaryotic translation initiation factor 2 subunit gamma)
- tbc1d20 (TBC1 domain family, member 20)
- wdr73 (WD repeat domain 73)
- bub1ba (BUB1 mitotic checkpoint serine/threonine kinase Ba)
- col4a2 (collagen, type IV, alpha 2)
- bub1 (BUB1 mitotic checkpoint serine/threonine kinase)
- yrdc (yrdC N(6)-threonylcarbamoyltransferase domain containing)
- gemin4 (gem nuclear organelle associated protein 4)
- tuba8l5 (tubulin, alpha 8 like 5)
- smc5 (structural maintenance of chromosomes 5)
- ptpmt1 (protein tyrosine phosphatase mitochondrial 1)
- tprkb (Tp53rk binding protein)
- ier3ip1 (immediate early response 3 interacting protein 1)
- csnk1e (casein kinase 1, epsilon)
- cep135 (centrosomal protein 135)
- gon4la (gon-4 like a)
- csnk1a1 (casein kinase 1, alpha 1)
- nsdhl (NAD(P) dependent 3-beta-hydroxysteroid dehydrogenase NSDHL)
- csnk1db (casein kinase 1, delta b)
- gon4lb (gon-4 like b)
- slc1a4 (solute carrier family 1 member 4)
- lmnb1 (lamin B1)
- pnkp (polynucleotide kinase 3'-phosphatase)
- knl1 (kinetochore scaffold 1)
- cenatac (centrosomal AT-AC splicing factor)
- zeb2b (zinc finger E-box binding homeobox 2b)
- csnk1da (casein kinase 1, delta a)
- trappc14 (trafficking protein particle complex subunit 14)
- nsmce2 (NSE2 SUMO ligase component of SMC5/6 complex)
- phc1 (polyhomeotic homolog 1)
- blm (BLM RecQ like helicase)
- cep57 (centrosomal protein 57)
- sars1 (seryl-tRNA synthetase 1)
- nansb (N-acetylneuraminic acid synthase b)
- kif14 (kinesin family member 14)
- rab18b (RAB18B, member RAS oncogene family)
- gtf3c3 (general transcription factor IIIC subunit 3)
- hmgb3a (high mobility group box 3a)
- psat1 (phosphoserine aminotransferase 1)
- vps13a (vacuolar protein sorting 13 homolog A)
- lmnb2 (lamin B2)
- pdcd6ip (programmed cell death 6 interacting protein)
- meis2a (Meis homeobox 2a)
- tubgcp4 (tubulin gamma complex component 4)
- med17 (mediator complex subunit 17)
- ncapd2 (non-SMC condensin I complex, subunit D2)
- slc9a6a (solute carrier family 9 member A6a)
- phgdh (phosphoglycerate dehydrogenase)
- yipf5 (Yip1 domain family, member 5)
- nansa (N-acetylneuraminic acid synthase a)
- slc9a6b (solute carrier family 9 member 6b)
- rab3gap2 (RAB3 GTPase activating protein subunit 2 (non-catalytic))
- oclna (occludin a)

Disease: microcephaly
A congenital nervous system abnormality that is characterized by a significantly smaller than normal head in infants.
Identifier: DOID:10907
Synonyms: Congenital microcephaly; Microcephalies; microcephalus; microencephaly; Severe Congenital Microcephalies; Severe Congenital Microcephaly
Parent terms: is a congenital nervous system abnormality; is a Malformations of Cortical Development, Group I; is a Craniofacial Abnormalities
Child terms with annotated genes: pseudo-TORCH syndrome 1 (2); PHGDH deficiency (1); PSAT deficiency (1); neurodevelopmental disorder with microcephaly, absent speech, and hypotonia (1); Warburg micro syndrome (5); porencephaly (2); microcephaly with or without chorioretinopathy, lymphedema, or mental retardation (1); Feingold syndrome (1); Mowat-Wilson syndrome (2); MEHMO syndrome (1); syndromic X-linked intellectual disability Najm type (7); Christianson syndrome (2); severe combined immunodeficiency 124 (1); Seckel syndrome 1 (1); Seckel syndrome 4 (1); Seckel syndrome 2 (1); Arboleda-Tham syndrome (1); primary microcephaly (34); Zaki syndrome (1); spastic tetraplegia, thin corpus callosum, and progressive microcephaly (1); neurodevelopmental disorder with microcephaly, ataxia, and seizures (1); Li-Takada-Miyake syndrome (2); neurodevelopmental disorder with ataxia and brain abnormalities (1); neurodevelopmental disorder with dysmorphic facies, brain anomalies, and seizures (1); microcephaly, epilepsy, and diabetes syndrome (2); neurodevelopmental disorder with microcephaly, cortical malformations, and spasticity (2); Neu-Laxova syndrome 1 (1); mandibulofacial dysostosis, Guion-Almeida type (1); microcephaly, seizures, and developmental delay (1); spondyloepimetaphyseal dysplasia, Genevieve-type (2); mosaic variegated aneuploidy syndrome (8); Galloway-Mowat syndrome (8); microcephaly, growth deficiency, seizures, and brain malformations (1); neurodevelopmental disorder with microcephaly, cataracts, and renal abnormalities (1); intellectual developmental disorder with abnormal behavior, microcephaly, and short stature (1); complex cortical dysplasia with other brain malformations 15 (1); Stromme syndrome (2); infantile cerebral and cerebellar atrophy with postnatal progressive microcephaly (1); Kaufman oculocerebrofacial syndrome (1); Cohen syndrome (2); cleft palate, cardiac defects, and intellectual disability (2); syndromic microphthalmia 13 (2); linear skin defects with multiple congenital anomalies 2 (1); CK syndrome (1); Filippi syndrome (1); lissencephaly 3 (9); lissencephaly 4 (1); lissencephaly 6 (1); Microcephalic Osteodysplastic Primordial Dwarfism (1); Microcephaly and Chorioretinopathy (3); Microcephaly, Growth Restriction, and Increased Sister Chromatid Exchange (3)
